Organism: Homo sapiens
Source: Harmonizome dataset Sanger Dependency Map Cancer Cell Line Proteomics
Set type: cell line
Association: gene-cell line associations by differential expression of genes across cell lines
Measurement: protein expression by mass spectrometry

Higher abundance (99):
EPS8L3, ATP1B1, NDUFV1, ACAA2, MRPS18B, AK3, TJP2, CLYBL, NDUFS2, MLEC, NCDN, COX4I1, CRYL1, STXBP2, PLGRKT, GMDS, UCHL3, TST, DHRS1, PREB, DENND4C, PTCD3, COG4, ACSL5, ALDH1B1,
LAMP1, ABHD11, LOC101929355, NDUFS1, MYO1D, ACY1, SUCLA2, SLC12A2, ARF5, ANKRD10, STK24, CYB5B, PTRH1, GGH, NDUFA10, MRPS31, COX5A, COG5, STX3, ASS1, CHDH, ALG5, IDH2, XPO4, ABCB1,
NDUFB8, MRRF, ENDOG, ARFIP1, TSC22D1, CLDN3, INPP1, ERP44, TMEM63A, PARP4, CYBA, VWA8, MIPEP, AK1, DNAJC3, SLC52A2, TEX264, IGSF3, MCCC2, MRPS15, TOR2A, CRAT, AUH, MRPS35, ATP1A1,
GALE, MYO18A, GSTK1, MESTP4, GFPT1, AMACR, CANT1, SLC1A5, MT-CO2, BROX, FAAH, COX6C, CAPN1, GPX2, CRYZL1, EPHX2, SH3BGRL2, ANXA4, PDSS1, PCCA, COG3, PCCB, COQ9, HSD17B4

Lower abundance (99):
- ACTR6 (actin related protein 6)
- ADNP (activity dependent neuroprotector homeobox)
- ANO6 (anoctamin 6)
- ARIH1 (ariadne RBR E3 ubiquitin protein ligase 1)
- ATRAID (all-trans retinoic acid induced differentiation factor)
- AURKA (aurora kinase A)
- BCAP29 (B cell receptor associated protein 29)
- BRD7 (bromodomain containing 7)
- CACNA2D1 (calcium voltage-gated channel auxiliary subunit alpha2delta 1)
- CASKIN2 (CASK interacting protein 2)
- CCDC170 (coiled-coil domain containing 170)
- CCDC43 (coiled-coil domain containing 43)
- CCNH (cyclin H)
- CDCA3 (cell division cycle associated 3)
- CEP170 (centrosomal protein 170)
- CEP295NL (CEP295 N-terminal like)
- CISD1 (CDGSH iron sulfur domain 1)
- COL4A2 (collagen type IV alpha 2 chain)
- DACT3 (dishevelled binding antagonist of beta catenin 3)
- DBN1 (drebrin 1)
- DCBLD1 (discoidin, CUB and LCCL domain containing 1)
- DCC (DCC netrin 1 receptor)
- DHX40 (DEAH-box helicase 40)
- DMAP1 (DNA methyltransferase 1 associated protein 1)
- EIF4EBP1 (eukaryotic translation initiation factor 4E binding protein 1)
- ERC1 (ELKS/RAB6-interacting/CAST family member 1)
- ERGIC2 (ERGIC and golgi 2)
- F5 (coagulation factor V)
- FGB (fibrinogen beta chain)
- FXR1 (FMR1 autosomal homolog 1)
- GNAI1 (G protein subunit alpha i1)
- GPRIN1 (G protein regulated inducer of neurite outgrowth 1)
- GTSE1 (G2 and S-phase expressed 1)
- HIRIP3 (HIRA interacting protein 3)
- HMGN5 (high mobility group nucleosome binding domain 5)
- HSBP1 (heat shock factor binding protein 1)
- INPPL1 (inositol polyphosphate phosphatase like 1)
- JUN (Jun proto-oncogene, AP-1 transcription factor subunit)
- KIF16B (kinesin family member 16B)
- LGALS1 (galectin 1)
- LLGL1 (LLGL scribble cell polarity complex component 1)
- LOC105373271 (uncharacterized LOC105373271)
- LOC105376797
- LRRC34 (leucine rich repeat containing 34)
- MAFA (MAF bZIP transcription factor A)
- MFSD6 (major facilitator superfamily domain containing 6)
- MNAT1 (MNAT1 component of CDK activating kinase)
- MORF4L1 (mortality factor 4 like 1)
- MPC1 (mitochondrial pyruvate carrier 1)
- MTX3 (metaxin 3)
- MYADM (myeloid associated differentiation marker)
- MYH10 (myosin heavy chain 10)
- NCOA6 (nuclear receptor coactivator 6)
- NCR3LG1 (natural killer cell cytotoxicity receptor 3 ligand 1)
- NGLY1 (N-glycanase 1)
- NISCH (nischarin)
- ORC5 (origin recognition complex subunit 5)
- PACSIN3 (protein kinase C and casein kinase substrate in neurons 3)
- PATZ1 (POZ/BTB and AT hook containing zinc finger 1)
- PHF3 (PHD finger protein 3)
- PHLDA3 (pleckstrin homology like domain family A member 3)
- PLK1 (polo like kinase 1)
- PPCDC (phosphopantothenoylcysteine decarboxylase)
- PPM1L (protein phosphatase, Mg2+/Mn2+ dependent 1L)
- PRKACA (protein kinase cAMP-activated catalytic subunit alpha)
- PRNP (prion protein (Kanno blood group))
- PTPMT1 (protein tyrosine phosphatase mitochondrial 1)
- RAB33B (RAB33B, member RAS oncogene family)
- RAI14 (retinoic acid induced 14)
- RBM15B (RNA binding motif protein 15B)
- RFFL (ring finger and FYVE like domain containing E3 ubiquitin protein ligase)
- SCEL (sciellin)
- SELENOS (selenoprotein S)
- SHKBP1 (SH3KBP1 binding protein 1)
- SIPA1L1 (signal induced proliferation associated 1 like 1)
- SLC12A4 (solute carrier family 12 member 4)
- SLC38A1 (solute carrier family 38 member 1)
- SLC39A6 (solute carrier family 39 member 6)
- SLC4A2 (solute carrier family 4 member 2)
- SNRPB2 (small nuclear ribonucleoprotein polypeptide B2)
- SPAG5 (sperm associated antigen 5)
- SPECC1 (sperm antigen with calponin homology and coiled-coil domains 1)
- SPNS1 (SPNS lysolipid transporter 1, lysophospholipid)
- STAM (signal transducing adaptor molecule)
- SUMO1 (small ubiquitin like modifier 1)
- TAF12 (TATA-box binding protein associated factor 12)
- TAPBPL (TAP binding protein like)
- TARBP1 (tRNA guanosine 2 -O-methyltransferase TARBP1)
- TCF3 (transcription factor 3)
- TP53BP2 (tumor protein p53 binding protein 2)
- TRIQK (triple QxxK/R motif containing)
- UBA52 (ubiquitin A-52 residue ribosomal protein fusion product 1)
- UCKL1 (uridine-cytidine kinase 1 like 1)
- UNG (uracil DNA glycosylase)
- WDR76 (WD repeat domain 76)
- ZNF22 (zinc finger protein 22)
- ZNF384 (zinc finger protein 384)
- ZNF579 (zinc finger protein 579)
- ZNF592 (zinc finger protein 592)

Set: LS-513
cell line derived from Colorectal Carcinoma Tumour (Cell Model Passports, SIDM00677)
Link: https://cellmodelpassports.sanger.ac.uk/passports/SIDM00677
